# PMC10086589-EMMM-15-e15674-s016.xlsx-Dataset EV1-Downregulated By miR-31 In HEK 293T Cell EPHA3

Organism: Homo sapiens
Source: Enrichr library Rummagene kinases
Set type: gene sets mined from supplementary tables of open-access papers
Resource: https://rummagene.com/

Genes (559):
AACS, ABCD3, ABCF3, ABHD16A, ABRAXAS2, ACAA2, ACADM, ACADSB, ACAT1, ACOT9, ACP6, ACSL1, ACSL4, ACTN4, ADAM10, ADD3, ADSL, AFF4, AGA, AGFG2, AHCYL1, AHDC1, AHNAK, AK4, AK4P3,
AKAP11, AKAP13, AKAP9, AKR1B1, ALDH1B1, ALDH6A1, ALDH7A1, ALDOC, AMBRA1, AMDHD2, AMOT, ANK3, ANKFY1, ANKRD52, ANXA11, ANXA3, ANXA4, AP1B1, AP1M1, AP5Z1, APP, ARAF, ARFGEF2, ARHGEF1, ARHGEF10,
ARHGEF11, ARHGEF2, ARID1A, ARMC8, ASPSCR1, ASS1, ATF7, ATG13, ATG2A, ATG9A, ATL2, ATL3, ATM, ATP11C, ATP13A1, ATRX, BABAM1, BABAM2, BAZ2A, BCKDK, BCOR, BIN1, BRCA1, BRCC3, BRMS1,
C2CD5, CALR, CAP2, CAPN1, CARMIL1, CASKIN2, CASP2, CBFB, CBL, CC2D1A, CCAR2, CCDC50, CCNB2, CCNT1, CDC25C, CDC42EP1, CDC42EP4, CDK16, CDK2, CDK6, CDK9, CDKAL1, CENPE, CEP131, CEP170B,
CEP250, CEP290, CEP41, CGN, CHD1L, CHD2, CHD3, CHMP7, CHORDC1, CHTF18, CIAO2B, CIP2A, CKAP4, CLASP2, CLINT1, CMPK1, CNBP, CNOT12, COASY, COBLL1, COLGALT1, COQ8A, COQ8B, CRTC2, CTH,
CTNND1, CTU1, CUL5, CYB5R4, DBNL, DCAF6, DCAF8, DCBLD2, DCP1A, DDX19A, DDX19B, DDX42, DENND4C, DGKH, DHCR24, DHFR, DHFR2, DHX33, DIAPH1, DNPEP, DOCK9, DPM1, DRG2, DSC3, DSP,
DUSP3, DUSP9, DVL2, ECHDC1, EEF1A2, EEF2K, EFNB1, EHBP1, ELF1, ELMO2, ENO2, EP300, EPS15, ETHE1, FAM114A2, FAM120A, FANCI, FASTKD4, FBLIM1, FBN2, FBXO7, FDXR, FECH, FHL2, FHL3,
FLOT1, FNDC3A, FNDC3B, FOXO3, FPGS, FYCO1, GAA, GCLM, GCN1, GGA2, GIGYF1, GIT2, GLUL, GPD2, GRHPR, GRIPAP1, GRK2, GSS, GSTCD, GTF2E1, GTPBP1, H1-0, HACL1, HACL2, HADH,
HAUS5, HAX1, HEATR6, HECTD3, HECTD4, HERC2, HGH1, HGS, HIBCH, HIF1AN, HMBS, HMGN5, HNRNPA0, HOMER1, HPS5, HSPB1, IDE, IFRD1, IGF2BP3, IKBKB, IKBKG, ILK, INF2, INPPL1, INTS3,
INTS6, IQGAP3, IRGQ, ISCA2, ISYNA1, ITGA6, ITPA, KATNB1, KDM6A, KIF13B, KIF18B, KIF20B, KIF3B, KMT2B, KMT2D, KNTC1, L3HYPDH, LAMC1, LAMTOR1, LARP1B, LASP1, LCMT1, LENG8, LIG1, LIG3,
LIMS1, LMO7, LPP, LRSAM1, LSS, LZTS2, MAGED1, MAN2C1, MAP1B, MAP2K3, MAP2K6, MAP7D3, MAPK7, MAPK8, MAPKAPK2, MAVS, MBLAC2, MCM2, MCM3, MCM3AP, MCM4, MCM5, MCM6, MCM7, MDN1,
ME2, METTL13, METTL14, METTL3, MICALL1, MID1, MLLT1, MMAB, MMS19, MOV10, MPG, MPI, MPP7, MRI1, MRPL21, MRPL22, MRPL38, MRTFB, MSH3, MTG1, MTR, MYCBP2, MYO1C, MYO1D, N4BP1,
NAGK, NAPA, NARF, NARS2, NAV1, NCKIPSD, NCSTN, NDRG1, NDRG2, NEDD4L, NF2, NFATC2IP, NGLY1, NHERF2, NHSL1, NIP7, NISCH, NLRX1, NOP2, NOTCH2, NSF, NTPCR, NUFIP2, NUMB, NUP153,
NUP214, NUP88, OBSL1, OPTN, OSBPL1A, OSGEPL1, OXSR1, PACS1, PACSIN3, PALLD, PALM2AKAP2, PARP1, PBX2, PBXIP1, PC, PCBD1, PCCB, PCK2, PCNT, PCYT2, PDCD4, PDHX, PDPR, PEX19, PEX3,
PEX5, PGM2, PGM3, PHF8, PHKA2, PHLDB3, PI4KA, PIK3C2A, PITHD1, PKMYT1, PKN2, PKP2, PLCB3, PLEKHA5, PLEKHA7, PLIN2, PLOD1, PLOD2, PML, PNPO, POLB, POLD1, POLDIP2, POLR3A, POLR3B,
PPFIBP1, PPIL2, PPME1, PPOX, PPP1R12C, PPP1R7, PPP6C, PPP6R3, PPT1, PQBP1, PRDX3, PREB, PREPL, PRKAR2A, PRKRA, PRR12, PRR14, PRR14L, PRRC2B, PSME1, PSME2, PSTPIP2, PTGFRN, PTPN12, PTPN23,
PUS7, PXDN, PXN, PYCR1, PYCR2, QKI, RAB11FIP5, RAB5B, RABGGTA, RASA1, RB1, RBBP9, RBM3, RBM47, RBM5, RBMS1, RC3H1, RCC1L, RCCD1, RECQL5, RFX5, RNF123, RNF181, RNF213, RNF214,
RPAP1, RPIA, RPS6KA5, RPUSD3, RREB1, RRP9, RSBN1, RSF1, RSRC1, RSU1, RTKN, RXRB, S100A10, SACK1H, SBDS, SCAMP2, SCARB2, SCLY, SDHAF2, SEC16A, SEC22B, SENP3, SEPHS2, SERPINB1, SERPINB6,
SESN2, SF3A2, SFXN2, SH3BP1, SH3PXD2B, SHMT1, SKP2, SLAIN2, SLC25A11, SLC2A1, SLC5A6, SMARCA1, SMARCA2, SMARCC2, SMARCD1, SND1, SNX15, SNX17, SPAG1, SPECC1, SPG11, SPOUT1, SPTBN2, SRBD1, SRC,
SRCAP, SRGAP2, SRRM2, STAM2, STAT3, STK38, TACC1, TAF15, TANC1, TARBP1, TARS2, TBC1D13, TBC1D9B, THEM6, THYN1, TIA1, TJAP1, TMED8, TMEM109, TMEM214, TMEM43, TNIK, TOLLIP, TOM1L1, TONSL,
TOP3A, TRAF6, TRIM25, TRIM3, TRIM65, TRIOBP, TRIP12, TSC22D3, TSNAX, TST, TTF2, TTI1, TTI2, TUBB2A, TXLNA, UAP1L1, UBAP2, UBE4A, UBE4B, UBQLN4, UBXN4, UGDH, UNC45A, USP13, USP19,
USP28, USP36, VAMP2, VARS2, VASP, VAT1, VCL, VPS11, VWA8, WASF1, WASHC2A, WASHC2C, WASHC5, WBP11, WDR37, WDR55, WDR59, WDR7, WDR91, WWP2, YOD1, YWHAH, ZC3HAV1L, ZFAND1, ZFC3H1,
ZFYVE19, ZHX2, ZMYM3, ZMYND8, ZNF280C, ZNF318, ZNF362, ZNF512, ZNF592

Study: PMC10086589
